GO term: glycogenin glucosyltransferase activity
Species: Macaca mulatta
Database: Gene Ontology annotations
Description: Catalysis of the reaction: UDP-glucose + glycogenin = UDP + glucosylglycogenin. This first reaction is a self glucosylation. Further UDP-glucose goups are added to the [1,4-alpha-D-glucosyl](n) group of glycogenin until a length of about 5-13 residues.
Identifier: GO:0008466
Synonyms: 1,4alpha-glucan-protein synthase (UDP-forming) activity; alpha-1,4-glucan-protein synthase (UDP-forming) activity
Parent terms: is a UDP-glucosyltransferase activity
Aspect: molecular function
Evidence codes: IBA biological aspect of ancestor; IEA electronic annotation

Genes annotated directly (2):
- GYG1 (glycogenin 1): enables, IEA; IBA
- GYG2 (glycogenin 2): enables, IEA; IBA
